# type 3 melanocortin receptor binding

Organism: Xenopus tropicalis
Source: Gene Ontology annotations
Aspect: molecular function
Evidence codes: IBA biological aspect of ancestor

Binding to a type 3 melanocortin receptor.

Genes annotated directly (1):
- mrap2 (melanocortin 2 receptor accessory protein 2): enables, IBA

Identifier: GO:0031781
Parent terms: is a melanocortin receptor binding
